GO term: DNA double-strand break processing
Species: Rattus norvegicus
Database: Gene Ontology annotations
Description: The 5' to 3' exonucleolytic resection of the DNA at the site of the break to form a 3' single-strand DNA overhang.
Identifier: GO:0000729
Parent terms: is a DNA metabolic process; part of double-strand break repair
Child terms with annotated genes: meiotic DNA double-strand break processing (3); DNA double-strand break processing involved in repair via single-strand annealing (7)
Aspect: biological process
Evidence codes: IBA biological aspect of ancestor; IEA electronic annotation; ISO sequence orthology; ISS sequence or structural similarity

Genes annotated directly (7):
- Blm (BLM RecQ like helicase): involved in, IEA; ISO
- Dna2 (DNA replication helicase/nuclease 2): involved in, ISS
- Nbn (nibrin): involved in, ISS; ISO
- Rad50 (RAD50 double strand break repair protein): involved in, ISS; ISO
- Slc25a16 (solute carrier family 25 member 16): involved in, ISS
- Smarcad1 (SNF2 related chromatin remodeling ATPase with DExD box 1): involved in, ISS; IBA; IEA; ISO
- Ube2n (ubiquitin-conjugating enzyme E2N): acts upstream of, ISO

Genes annotated directly: involved in, ISO (5):
Atm Exd2 Mre11 Setmar Ube2v2

Further genes annotated to more specific terms (10):
- Rnf138l1 (ring finger protein 138 like 1)
- Spo11 (SPO11 initiator of meiotic double strand breaks)
- Slx4 (SLX4 structure-specific endonuclease subunit)
- Brip1 (BRCA1 interacting DNA helicase 1)
- Six6os1 (Six6 opposite strand transcript 1)
- Rad52 (RAD52 DNA repair protein)
- Slx1b (SLX1 homolog B, structure-specific endonuclease subunit)
- Rbbp8 (RB binding protein 8, endonuclease)
- Helq (helicase, POLQ-like)
- Rnf138 (ring finger protein 138)
